Organism: Homo sapiens
Source: Harmonizome dataset DisGeNET Gene-Disease Associations
Set type: disease
Association: gene-disease associations curated from genetic association studies
Measurement: genetic association by data aggregation from genome-wide association and other genetic association studies

Genes (78):
- KIR2DS5 (killer cell immunoglobulin like receptor, two Ig domains and short cytoplasmic tail 5)
- MTA2 (metastasis associated 1 family member 2)
- PLG (plasminogen)
- CXCL8 (C-X-C motif chemokine ligand 8)
- KIR2DS4 (killer cell immunoglobulin like receptor, two Ig domains and short cytoplasmic tail 4 (gene/pseudogene))
- GYPC (glycophorin C (Gerbich blood group))
- KIR3DS1 (killer cell immunoglobulin like receptor, three Ig domains and short cytoplasmic tail 1)
- ITIH4 (inter-alpha-trypsin inhibitor heavy chain 4)
- DSPP (dentin sialophosphoprotein)
- HLA-A (major histocompatibility complex, class I, A)
- ACE (angiotensin I converting enzyme)
- HLA-DRB1 (major histocompatibility complex, class II, DR beta 1)
- POR (cytochrome p450 oxidoreductase)
- RERE (arginine-glutamic acid dipeptide repeats)
- IFNA1 (interferon alpha 1)
- LRP1 (LDL receptor related protein 1)
- PLAT (plasminogen activator, tissue type)
- GEM (GTP binding protein overexpressed in skeletal muscle)
- APOH (apolipoprotein H)
- DCTN3 (dynactin subunit 3)
- ZAP70 (zeta chain of T cell receptor associated protein kinase 70)
- SULT2A1 (sulfotransferase family 2A member 1)
- LAMC2 (laminin subunit gamma 2)
- CRP (C-reactive protein)
- PTER (phosphotriesterase related)
- CSF2 (colony stimulating factor 2)
- SAFB (scaffold attachment factor B)
- POMC (proopiomelanocortin)
- ABCG4 (ATP binding cassette subfamily G member 4)
- IL10 (interleukin 10)
- ARTN (artemin)
- AHR (aryl hydrocarbon receptor)
- CD14 (CD14 molecule)
- HLA-C (major histocompatibility complex, class I, C)
- RNF112 (ring finger protein 112)
- AGRP (agouti related neuropeptide)
- TPR (translocated promoter region, nuclear basket protein)
- DYNC1H1 (dynein cytoplasmic 1 heavy chain 1)
- TLR6 (toll like receptor 6)
- IL17A (interleukin 17A)
- APOC3 (apolipoprotein C3)
- PDPN (podoplanin)
- MANF (mesencephalic astrocyte derived neurotrophic factor)
- POLA1 (DNA polymerase alpha 1, catalytic subunit)
- CXCL10 (C-X-C motif chemokine ligand 10)
- EXTL3 (exostosin like glycosyltransferase 3)
- ASF1A (anti-silencing function 1A histone chaperone)
- NCOA5 (nuclear receptor coactivator 5)
- SMUG1 (single-strand-selective monofunctional uracil-DNA glycosylase 1)
- PMAIP1 (phorbol-12-myristate-13-acetate-induced protein 1)
- SSB (small RNA binding exonuclease protection factor La)
- ACKR1 (atypical chemokine receptor 1 (Duffy blood group))
- COL17A1 (collagen type XVII alpha 1 chain)
- CRISP1 (cysteine rich secretory protein 1)
- RPGR (retinitis pigmentosa GTPase regulator)
- TLR1 (toll like receptor 1)
- KIR3DL2 (killer cell immunoglobulin like receptor, three Ig domains and long cytoplasmic tail 2)
- AKR1B10 (aldo-keto reductase family 1 member B10)
- CRX (cone-rod homeobox)
- CHP1 (calcineurin like EF-hand protein 1)
- SARS1 (seryl-tRNA synthetase 1)
- KIR2DL3 (killer cell immunoglobulin like receptor, two Ig domains and long cytoplasmic tail 3)
- ARFRP1 (ARF related protein 1)
- PHB2 (prohibitin 2)
- NR4A3 (nuclear receptor subfamily 4 group A member 3)
- SARS2 (seryl-tRNA synthetase 2, mitochondrial)
- DDX41 (DEAD-box helicase 41)
- KIR3DL1 (killer cell immunoglobulin like receptor, three Ig domains and long cytoplasmic tail 1)
- CD40LG (CD40 ligand)
- ARSI (arylsulfatase family member I)
- IFNA13 (interferon alpha 13)
- KIR2DS1 (killer cell immunoglobulin like receptor, two Ig domains and short cytoplasmic tail 1)
- RARRES2 (retinoic acid receptor responder 2)
- EHD3 (EH domain containing 3)
- F2 (coagulation factor II, thrombin)
- CCR5 (C-C motif chemokine receptor 5)
- CCL2 (C-C motif chemokine ligand 2)
- TLR2 (toll like receptor 2)

Set: Syphilis
A primary bacterial infectious disease that is a sexually transmitted systemic disease, has_material_basis_in Treponema pallidum subsp pallidum, which is transmitted_by sexual contact, transmitted_by blood product transfusion, transmitted_by congenital method from mother to fetus or transmitted_by contact with infectious lesions. If left untreated, produces chancres, rashes, and systemic lesions in a clinical course with three stages continued over many years. (Human Disease Ontology, DOID_4166)
Link: https://www.disgenet.org/browser/0/1/0/C0039128
